Paenibacillus alvei DSM 29: curated Gene Ontology annotations
Source: UniProt-GOA
Evidence codes: EXP inferred from experiment

extracellular region (cellular component, GO:0005576)
- PAV_1c07830 (Pro-Pro endopeptidase): located in, EXP PMID:29794027
